Organism: Homo sapiens
Source: Human Phenotype Ontology gene annotations

Genes with this phenotype in their diseases (1):
- APOA2 (apolipoprotein A2): (OMIM:621417, 2/2)

Phenotype: Decreased circulating apolipoprotein A-II concentration
The concentration of apolipoprotein A-II in the blood circulation is below the lower limit of normal.
Identifier: HP:0034602
Synonyms: Apolipoprotein A-II low in blood; Decreased apolipoprotein A-II concentration; Decreased apolipoprotein A-II level; Decreased apolipoprotein A-II level in blood; Reduced apolipoprotein A-II concentration; Reduced apolipoprotein A-II level
Parent terms: is a Decreased circulating apolipoprotein concentration
